# hsa-miR-3613-5p

Organism: Homo sapiens
Source: Harmonizome dataset TargetScan Predicted Conserved microRNA Targets
Set type: microRNA
Association: target gene-microRNA associations predicted using conserved miRNA seed sequences
Measurement: association by computational motif search

Genes (108):
LMNB2 RNF125 DLG5 SPMIP4 TRIM71 KIF24 NDST3 GATA2 ANP32B NUDT21 HEATR5A ARIH1 DLG2 MBNL2 RAB10 BBX RRAS2 PATL1 PPM1A CLHC1 MEF2C ARFGEF1 SCAF8 AKAP6 IQSEC1
DPF3 AFF3 SRSF10 KIF3A PDK1 MYB PAPSS2 SEPTIN3 SERTM1 PRDM12 ROPN1 GPD2 SCRIB VASH2 DCTN2 ATG7 NPR3 ELAVL1 FOXJ1 CENPP TMEM184C APPBP2 CDK8 ALG13 GADL1
GRIN3A ANKRD52 ENTREP2 VEZF1 TAL1 STX1A RIC3 NXPH1 NFIB RTL3 SP8 SLC7A14 DNMT3A ELAPOR1 WSB2 RGS7BP CUX1 MPPE1 ACTR3B TRPS1 JPH4 CLSPN NTRK3 TLCD4 TENT4B
UBE2H RAB1A POU4F1 ZNF618 CCDC6 CUL2 CDK13 MTDH NFAT5 CDK6 SETD6 ZIC5 CTDSPL2 RAP1B SPPL3 TNRC6C PTGR3 MARCKS ZNF652 RUNX1 ATP6V1C2 CLOCK AMMECR1L MAP3K13 SAMD8
F11R FUT9 USP47 TSHZ2 MBNL3 TNRC6B RORA IGF1R

Link: http://www.targetscan.org/cgi-bin/targetscan/vert_70/targetscan.cgi?mirg=hsa-miR-3613-5p
